# fat content reduced WBPhenotype:0001183

Organism: Caenorhabditis elegans
Source: WormEnrichr library Phenotypes WormBase 2018
Set type: genes associated with a phenotype

Genes (442):
aaim-1, aak-1, aak-2, abhd-5.2, acbp-1, acdh-8, acl-12, acp-5, acs-1, acs-10, acs-19, acy-3, aex-5, alg-4, amdh-1, apb-3, apm-3, B0034.2, B0041.5, B0041.8, B0207.9, B0218.5, B0280.6, B0310.1, B0513.7,
B0554.7, bath-29, bath-30, bbln-1, best-8, bud-31, C01G6.9, C05E11.2, C06A1.3, C06A6.2, C10C6.9, C14A4.12, C14A6.6, C16A11.3, C17C3.1, C17G10.7, C18E9.5, C18H2.2, C23H3.2, C29H12.6, C30G4.4, C31H2.3, C32D5.11, C33A12.16, C33E10.7,
C38C10.3, C46E10.9, C46H11.2, C49C3.3, C54G7.1, C56E10.3, C56E6.4, cav-1, cdf-1, ceh-60, ceh-89, cel-1, cept-2, cest-26, che-7, ckb-1, clec-97, clec-98, clip-1, clp-2, cnt-1, cogc-4, crls-1, ctsa-1.2, cuc-1,
cyp-29A2, cyp-35A3, cyp-35A5, cyp-35B1, daf-12, daf-16, daf-18, daf-2, daf-3, daf-5, decr-1.2, deps-1, dhhc-13, dod-20, dop-3, dpy-1, eat-18, eat-2, eat-5, ech-1.2, eef-1B.2, egas-3, egg-2, eif-2Bdelta, eif-3.B,
elo-2, enpl-1, epn-1, erp-44.1, F01D5.4, F08D12.4, F08G2.7, F10A3.11, F12A10.8, F13B6.1, F13E6.1, F19G12.2, F21D5.5, F21H12.3, F22E5.1, F23F1.6, F23H11.5, F27C1.4, F29B9.11, F36A2.2, F36H12.17, F37B12.3, F38E9.4, F41C6.6, F42H10.6,
F45E4.6, F46F5.10, F52B11.2, F52C6.12, F52C6.2, F53H1.2, F54C9.9, F54F7.2, F54H5.3, F55B11.4, F55C12.19, F56A8.5, F57B9.3, F58F9.1, F58H1.6, F59E11.5, fasn-1, fat-2, fat-6, fat-7, fbxa-93, fbxb-70, fbxc-48, fcmt-1, fpn-1.3,
frh-1, gakh-1, gclm-1, glb-16, gldi-3, glf-1, glo-3, glo-4, glp-1, glp-4, gpch-1, gpd-2, gpd-3, gst-9, gtnt-8, H09F14.1, H25K10.1, H27A22.1, hhat-2, his-10, his-14, his-26, hlh-30, hmgr-1, hpo-11,
hprt-1, hrpu-1, hsr-9, hst-3.1, hyl-2, idpp-1, ife-2, ifg-1, ikke-1, inf-1, ints-4, inx-14, inx-9, irld-6, irld-64, jbts-14, K01D12.3, K02D3.2, K02E7.11, K05F1.6, K06B4.3, K09H11.15, K12B6.8, K12D12.4, kel-1,
kin-2, klp-18, kvs-2, kynu-1, lact-3, lag-2, lagr-1, let-765, lev-10, lgc-32, lido-18, lipl-5, lips-8, lmd-2, lnp-1, lpd-3, lpin-1, M01A8.1, M142.3, M57.2, madf-4, mai-1, maph-1.1, marc-2, math-12,
math-46, mcm-3AP, mdt-15, mgl-3, mig-15, mod-5, mre-11, msp-152, msp-31, msp-32, msp-33, msp-40, msp-45, msp-49, msp-52, nac-2, nas-18, ncx-8, nhr-140, nhr-242, nhr-25, nhr-88, nhx-2, nkat-1, npax-4,
npp-8, nspg-3, ntl-2.1, oac-50, oac-53, obr-2, odr-8, pck-3, pcm-1, pdp-1, pept-1, pes-7, pgp-2, phb-1, phb-2, plag-15, pnk-1, poml-2, pqbp-1.1, pqn-72, prk-2, pro-2, prx-5, psa-3, ptc-1,
ptc-2, ptp-4A2, ptr-3, R03H10.4, R05H11.1, R07B7.9, R11H6.6, R13D7.5, R13H8.3, R13H8.4, R13H8.5, R160.10, R160.4, rab-5, rab-7, rabr-3, rabr-4, rbg-3, ref-2, rege-1, rga-5, ribo-1, ric-3, rict-1, riok-1,
rpia-1, rps-11, rps-3, rps-8, rsp-7, sams-4, sbp-1, scl-9, sdz-30, sft-4, simr-1, slc-17.7, slc-25A18.1, slc-30A9, slcf-1, smu-2, snb-6, snu-23, spe-5, spig-14, spin-1, spp-5, sptl-1, sptl-2, sra-30,
srbc-74, srd-45, sre-52, srh-223, srh-291, srh-297, sri-76, srj-33, srj-34, srt-30, srt-60, sru-19, sru-41, srw-145, srx-123, srx-44, srx-47, srx-96, srxa-15, srz-73, srz-76, str-108, str-158, str-172, str-222,
str-223, str-47, str-90, T02G5.4, T02H6.4, T02H6.7, T03E6.8, T05C12.1, T06A1.6, T06H11.2, T09B4.8, T10C6.10, T10D4.1, T10D4.14, T10E9.6, T11F9.10, T13F2.6, T19D2.3, T19D7.7, T21C9.11, T23E1.1, T23F11.4, T26E4.10, T27A8.4, T27E4.7,
taco-1, tag-234, tars-1, tax-6, tba-7, tbc-18, tkr-1, tnt-3, tomm-7, tph-1, tpp-2, trr-1, tsr-2, ubc-24, ulp-4, unc-40, unc-62, unc-93, unc-96, unc-97, uso-1, utp-14, vha-6, vps-15, vps-24,
vps-39, vps-54, W03C9.5, W05E10.2, W09G3.1, W09G3.6, wdr-83, wee-1.3, wwp-1, Y24D9A.6, Y27F2A.6, Y32F6A.4, Y37D8A.8, Y38E10A.2, Y38E10A.3, Y38H8A.7, Y40H7A.7, Y41D4A.6, Y45F3A.6, Y48C3A.1, Y50E8A.12, Y51H7BR.8, Y54G11A.9, Y57A10A.14, Y57A10A.27,
Y57E12AL.3, Y57G7A.8, Y65B4BL.7, Y71A12B.14, Y71A12B.21, Y71H2B.8, Y73B6BL.289, ZC84.5, zgpa-1, zipt-9, ZK1290.1, ZK1290.18, ZK154.4, ZK546.3, ZK593.3, ZK909.3, ztf-27
